Transcription factor: ZNF844 (zinc finger protein 844)
Species: Homo sapiens
Database: ChEA3 tissue library, liver
Content: genes co-expressed with the factor in samples of this tissue

Co-expressed genes (300):
PCDHA4, ZNF675, LRIG2, ZNF670-ZNF695, ZNF493, ZNF440, ZNF674, ZNF736, ZNF264, PHC3, ZFP14, CYB5R4, ZNF793, NCKAP5, CEP63, BRWD1, ZNF347, ZNF8, USP6, SPDYE8, GABPB2, ZNF506, HTN1, ZNF780B, ZSCAN30,
ADGRD2, RPS6KA5, HNRNPA1P54, ASTN2, KPNA5, AGO3, LDHAL6CP, AC073052.1, ORC4, MIPOL1, PKD2L2, TBC1D8B, SPDYE9, NEDD4, ZNF829, GTF2IP12, FRK, ZNF397, MCF2L2, SHISA9, RPL7AP60, RP11-169L17.3, HELB, GSG1, RP11-395L14.17,
ZNF260, ZNF586, ZNF280D, SFT2D2, KMT2C, NIBAN3, DNM1P38, RPL23AP50, RP11-153M7.3, RPAP2, CCDC122, ARID1B, AP4S1, AL023806.1, FSIP2, ZNF808, TMEM182, ZNF527, RP11-1023L17.1, SMAD2, ODF2L, UGT2A2, TMEM212, ATP9B, GRAMD4P3,
RP11-25L5.2, AC008072.1, NDUFB4P9, FAM241A, ZNF445, ZNF26, C4orf36, ZNF480, CASQ2, NOPCHAP1, ZNF554, NPFFR1, ADAMTSL3, SAG, ZNF562, ABRAXAS1, RRN3P3, SRGAP3, TVP23C, ZNF254, CLN5, CYSLTR1, WDPCP, HLA-DQA1, ZNF101,
ZNF234, XXBAC-BPGBPG34I8.2, RP11-307A17.2, VPS13B, SMYD4, TET2, ZNF566, CCDC125, ZNF519, TMEM45A, DET1, TCEANC2, ZNF559, MDM4, OPHN1, SLC4A5, MROH8, CTD-2245F17.3, NANOG, INTU, ZC3H11D, ZBTB8B, OR7D2, GUSBP3, ASB3,
SLC35E3, LRRC74B, DADB-127H9.10, NOS1, POU5F2, ST6GAL2, RP11-124L9.2, TAS2R14, RP11-455G16.1, ANKRD36, GYG1P2, MGAT4C, MBD5, SLC9A4, TMEM95, EXOC7P1, DAZ1, ZNF766, ZBTB25, BCAS3, KIR3DX1, AL049794.1, ZNF382, RP11-694I15.7, MTND3P1,
ZNF814, ZNF791, DDX50P1, RP11-402K9.1, ZNF329, REV3L, SPDYE11, PARP15, GYG2P1, LCOR, GPALPP1, FAM227A, RP11-98J23.1, ZNF587B, KLHL33, ZNF43, RP11-111M22.2, RC3H1, HIVEP1, FTO, RP11-10O17.1, RP11-534I8.1, ZNF568, RP11-295D4.7, ZNF91,
CTD-2554C21.2, SPEF2, NAALADL2, TCF23, HDC, UNC80, REXO1L1P, KAT6A, MPV17L, ZNF551, OLA1P3, POM121B, ZNF708, CYB5R5, ARID2, CFAP54, ZNF431, RP11-478H16.1, KLF8, ZNF776, XKR9, LRRC57, ERCC6L2, MORC4, N4BP2L2,
HCAR1, PEAK1, ACBD7, RP11-497H16.5, ATXN3, GADL1, NEK5, C2orf81, SULT1B1, ZNF439, IZUMO2, RPL7P7, PSMD10P1, PCBD2, MED13, AC004813.1, RSKR, SHPRH, KIF6, CARF, ZNF546, AC002519.6, CCSER1, CFLAR, RP5-1000K24.2,
ACOT11, WDR31, ZNF587, RP1-102E24.6, ATP10B, OPRD1, KCNK6, LCLAT1, ZNF662, AC073065.3, ZBTB8A, TAF8, ZNF225, ZNF235, RP11-74M13.4, MED13L, ZFP30, PIWIL2, ZNF426, ST8SIA5, CRACR2A, PIK3R3, PPP5D1P, ABCA10, BLOC1S6,
GSTO2, ZNF891, HNRNPA1P68, TNRC6B, GALR1, RP11-44D5.1, FOXP2, DAMA-236L13.20, ZNF621, SCAI, POLR2J3, SENP7, CMSS1, HTN3, ELAPOR1, ZNF429, ZNF107, CSPG4P12, SPATA31G1, SLC24A4, RP1-200G19.1, ZNF383, ZNF37BP, PRELID1P3, LINC02898,
KIAA1328, LRBA, MAST4, BCAS4, CYP4F8, ZNF619, SSBP2, AC105052.1, GOLGA6L17P, RP11-478C6.5, FAM228B, DDX25, INO80D, HELT, YWHAQP5, DISP2, CCDC171, UCMA, ARHGAP32, MED28, FAM221A, RP11-9J18.1, TYW5, ZNF667, INPP5B
